cytosolic tRNA wobble base thiouridylase complex
Pseudomonas aeruginosa PAO1, Gene Ontology annotations

A complex of two proteins involved in the thiolation of uridine 34 (U34) of tRNAs decoding two-family box triplets.

Identifier: GO:0002144
Parent terms: is a intracellular protein-containing complex; is a sulfurtransferase complex
Aspect: cellular component
Evidence codes: IBA biological aspect of ancestor

Genes annotated directly (1):
- gidA (tRNA uridine 5-carboxymethylaminomethyl modification protein GidA): part of, IBA
